Organism: Bos taurus
Source: Gene Ontology annotations
Aspect: biological process
Evidence codes: IEA electronic annotation

Genes annotated directly (1):
- JAK3 (Janus kinase 3): involved in, IEA

Further genes annotated to more specific terms (8):
- DCSTAMP (dendrocyte expressed seven transmembrane protein)
- IL4 (interleukin 4)
- LEF1 (lymphoid enhancer binding factor 1)
- RUFY4 (RUN and FYVE domain containing 4)
- SHPK (sedoheptulokinase)
- STAT6 (signal transducer and activator of transcription 6)
- TCF7 (transcription factor 7)
- XBP1 (X-box binding protein 1)

GO term: response to interleukin-4
Any process that results in a change in state or activity of a cell or an organism (in terms of movement, secretion, enzyme production, gene expression, etc.) as a result of an interleukin-4 stimulus.
Identifier: GO:0070670
Synonyms: response to IL-4
Parent terms: is a response to cytokine
Child terms with annotated genes: cellular response to interleukin-4 (9)
